GO term: renal sodium ion absorption
Species: Macaca mulatta
Database: Gene Ontology annotations
Description: A renal system process in which sodium ions are taken up from the collecting ducts and proximal and distal loops of the nephron. In non-mammalian species, absorption may occur in related structures.
Identifier: GO:0070294
Synonyms: nephron sodium ion absorption; renal sodium ion reabsorption
Parent terms: is a renal sodium ion transport; is a renal absorption
Aspect: biological process
Evidence codes: IBA biological aspect of ancestor; IEA electronic annotation

Genes annotated directly (1):
- KLHL3 (kelch like family member 3): involved in, IEA; IBA

Genes annotated directly: involved in, IEA (10):
EDN1 EDNRA EDNRB KCNQ1 MAGED2 OXSR1 SLC12A3 STK39 WNK3 WNK4
